TNN (Homo sapiens): relations recorded in curated interaction databases

TNN interacts with ACOT13 (BioGRID) [PMID 26344197]; ACTN2 (BioGRID) [PMID 9817758]; AGRN (BioGRID) [PMID 29872149]; PSME2 (BioGRID) [PMID 22939629]; PSPC1 (BioGRID) [PMID 22939629]; TLR4 (IntAct) [PMID 29150600].